# GOBP_SENSORY_ORGAN_DEVELOPMENT

Organism: Homo sapiens
Source: MSigDB 2026.2.Hs, GO biological process

sensory organ development

Members (378):
FBN1, GABRA5, STAT3, ABCB5, PRSS56, CRYBB3, TPRN, AP3D1, RS1, OLIG2, PDE6B, EPHA4, NIPBL, OSR2, PITX2, SCO2, SGCB, RPE65, SIX1, SDK2, GRXCR1, PBX3, LENEP, PDGFRA, GJB2,
CYP1A1, SHROOM2, PAX2, ALDH1A3, ASCL2, DLL1, BMP2, SERPINF1, CACNA1C, CCNA2, KRT12, TBX2, SOX12, OC90, XRN2, BBS4, SPRED1, TBX3, TMEM132E, OTOL1, GDF3, FGFR2, SNTA1, JAG2, CRYAA,
BMP7, DTNB, SMG9, PDE6A, MYO3A, ZHX2, SAMD11, DLX2, RDH13, SIPA1L3, STOX1, EYA4, POU3F4, NF1, CRYGA, EPHB2, MFAP2, ADAM10, TYRP1, CASP2, SLC25A27, ASCL1, PLAAT1, RAB3GAP1, NRP1,
SLC17A6, PMEL, OLIG3, SLC17A7, WNT9A, KDM2B, HIPK1, FOXF2, PAX4, KDM5B, PCDH15, SPARC, CRYBB1, PAX6, TMIE, TCAP, BLOC1S6, OTOP1, GSC, FLT1, POU4F2, HDAC2, FOXL2, KIT, PTPRM,
SOX2, MSX1, WNT5B, EPHA2, GATA3, SOBP, MYO3B, SIX4, SCAPER, ZIC3, ANKRD24, DRD2, RBP4, SLC17A8, NRL, DCX, SGCD, OLFM3, NEUROD1, ZDHHC16, KCNK2, DLL4, RP1, ATOH7, COL5A1,
PER2, SMARCA4, ATF6, ROR1, HPCA, NPHP1, NEUROG1, SPRY1, SLC44A4, WNT2, NEUROG3, CRYBB2, RAB37, CYP1B1, FOXE3, USP45, SPRED3, SLC39A5, PRICKLE1, MFAP5, SMARCD3, CRYGS, TFAP2B, TGFB1, TBX18,
MCM2, RP1L1, SIX3, MEIS3, COL5A2, ZIC1, MYH15, REST, COL2A1, FZD4, CNGA3, SOD1, SPRY2, SLC30A4, DLX1, PI4KB, CRYBA1, WNT10A, PAX8, GPM6A, EFNA5, CRYGN, PBX2, ADAMTS18, WNT7B,
SAXO6, RORB, RPGR, SALL2, ACTL6A, BFSP1, USH2A, RD3, CEP290, GATA2, ANGPTL7, CRYBA2, OTOGL, NECTIN3, OPN5, VEGFA, PXDN, WNT6, PHOX2B, MPV17, INTU, ACVRL1, MEGF11, DZANK1, MYOM2,
ATF4, SLC26A5, ZNF513, TENM3, NHS, FOXC1, TULP1, CRYBG3, TFAP2A, WT1, CPAMD8, OPN4, MAFB, PDZD7, PBX1, SKI, WDPCP, AGTPBP1, ECE1, MYOM1, MTNR1B, MFSD2A, HOXA1, SMOC1, BLOC1S3,
HPN, WNT9B, PTPN11, CRYGC, ESRRB, ABI2, TSPAN12, WHRN, WNT7A, PTF1A, BMPR2, CRYGD, HSF4, DCANP1, NTF4, KCNK3, FGF9, HES5, NEUROD6, BMP6, HIPK2, SH3PXD2B, CHRDL1, ATG4B, NKX2-6,
NEUROG2, PSEN1, NES, EDNRA, WNT5A, HDAC1, PROM1, PLAAT3, PAFAH1B1, TBX1, PPP2R3A, IFT122, CLDN19, NKD1, PAX5, CYP26B1, MYO7A, THY1, FBN2, BHLHE23, CRB2, SOX11, OLIG1, SNTB1, FREM2,
PITX3, SLC1A1, SGCG, NF2, EFEMP1, ATP8B1, SDK1, PBX4, INHBA, BLOC1S5, TWIST1, TGFB2, MYO7B, SAMD7, RAB18, ATP8A2, ATP2B4, MEIS3P1, ACVR2B, SOX4, WNT16, ATP2B2, CRYGB, PROX1, NOG,
TMOD1, PHACTR4, PLS1, SSPN, PROX2, DTNBP1, RARG, GABRB2, JAG1, USH1C, ATOH1, TSKU, HMX3, GLI3, FOXN4, CHD7, TTLL5, FZD5, SOX9, DSCAM, TH, LHX3, LRP5, UNC45B, KCNQ1,
MAF, NECTIN1, WNT2B, CLDN3, TBC1D32, DMD, STAU2, CRB1, LHX1, ATP6V1B1, DAG1, CRYBA4, MED1, MAB21L2, EYA1, HES1, SLC6A3, TDRD7, COL4A1, SOX3, BHLHA15, ADGRV1, SGCA, SPRED2, BHLHE22,
LCTL, OSR1, CLRN2, BMPR1B, MYO6, STRA6, MEIS1, GABRB3, PDGFRB, NEUROD4, CALB1, SIX6, STRC, C12orf57, ESRP1, MEIS2, SLC4A7, SMCHD1, SOX8, TOPORS, TIFAB, TTC39C, FGF2, NEUROD2, BSG,
MAB21L1, FOS, IFT88

Exact source: GO:0007423
